Organism: Drosophila melanogaster
Source: Gene Ontology annotations
Aspect: biological process
Further genes annotated only to more specific terms: 2819
Evidence codes: IBA biological aspect of ancestor; IEA electronic annotation; IMP mutant phenotype

Genes annotated directly (2):
- bin3 (bicoid-interacting protein 3): involved in, IMP PMID:10717484
- Dsp1 (Dorsal switch protein 1): involved in, IMP PMID:9883584

Genes annotated directly: involved in, IEA (16):
Cdc14 dsf stg Cul4 Yp1 Mtmr6 wit tll Yp2 CG3632 Yp3 mtm twe yrt faf Hey

Genes annotated directly: involved in, IBA (8):
fs(2)ltoPP43, Fer3, Fer1, Hand, HLH54F, Fer2, CG33557, twi

GO term: developmental process
A biological process whose specific outcome is the progression of an integrated living unit: an anatomical structure (which may be a subcellular structure, cell, tissue, or organ), or organism over time from an initial condition to a later condition.
Identifier: GO:0032502
Parent terms: is a biological_process
Child terms with annotated genes: developmental process involved in reproduction (985); anatomical structure morphogenesis (1522); developmental maturation (203); dormancy process (2); dedifferentiation (10); developmental growth (185); anatomical structure formation involved in morphogenesis (532); anatomical structure development (2663); cellular developmental process (1644); anatomical structure regression (39); maintenance of cell number (106)
